Organism: Homo sapiens
Source: Gene Ontology annotations
Aspect: biological process
Evidence codes: IEA electronic annotation; TAS traceable author statement

Genes annotated directly (1):
- TNF (tumor necrosis factor): involved in, TAS PMID:18355445

Genes annotated directly: involved in, IEA (4):
- AVP (arginine vasopressin)
- EPO (erythropoietin)
- HSP90AA1 (heat shock protein 90 alpha family class A member 1)
- PAPPA2 (pappalysin 2)

Further genes annotated to more specific terms (9):
- FXYD2 (FXYD domain containing ion transport regulator 2)
- XRCC6 (X-ray repair cross complementing 6)
- AKR1B1 (aldo-keto reductase family 1 member B)
- CAPN3 (calpain 3)
- TRPV4 (transient receptor potential cation channel subfamily V member 4)
- FBP1 (fructose-bisphosphatase 1)
- SLC12A6 (solute carrier family 12 member 6)
- AQP1 (aquaporin 1 (Colton blood group))
- ZFP36L1 (ZFP36 like 1 zinc finger CCCH-type)

GO term: response to salt stress
Any process that results in a change in state or activity of a cell or an organism (in terms of movement, secretion, enzyme production, gene expression, etc.) as a result of a stimulus indicating an increase or decrease in the concentration of salt (particularly but not exclusively sodium and chloride ions) in the environment.
Identifier: GO:0009651
Synonyms: response to ionic osmotic stress; salinity response
Parent terms: is a response to osmotic stress
Child terms with annotated genes: hyperosmotic salinity response (4); hypotonic salinity response (3); cellular response to salt stress (9)
